hyaluronan biosynthetic process (GO:0030213)
Rattus norvegicus, miEAA, GO Annotations indirect mature

microRNAs (1):
rno-miR-203a-3p
